# Gata2 (GATA binding protein 2) (part 1 of 5)

Organism: Mus musculus
Source: TFLink, small- and large-scale evidence

Targets (14430):
1110004F10Rik, 1500011B03Rik, 1600014C23Rik, 1700001O22Rik, 1700003F12Rik, 1700003H04Rik, 1700010I14Rik, 1700012A03Rik, 1700018B08Rik, 1700018F24Rik, 1700020L13Rik, 1700025B11Rik, 1700028J19Rik, 1700028K03Rik, 1700029F12Rik, 1700029H14Rik, 1700056E22Rik, 1700064H15Rik, 1700069L16Rik, 1700122O11Rik, 1810010H24Rik, 1810024B03Rik, 1810049J17Rik, 1810062G17Rik, 2010109A12Rik,
2210016L21Rik, 2210017I01Rik, 2210418O10Rik, 2310002L09Rik, 2310009B15Rik, 2310022A10Rik, 2310033P09Rik, 2310057M21Rik, 2410002F23Rik, 2410137M14Rik, 2610008E11Rik, 2610021A01Rik, 2610028H24Rik, 2610318N02Rik, 2700049A03Rik, 2810021J22Rik, 2900026A02Rik, 2900092C05Rik, 3110001I22Rik, 3110070M22Rik, 3300002I08Rik, 3830408C21Rik, 4833439L19Rik, 4921504E06Rik, 4921517D22Rik,
4921528I07Rik, 4930404H24Rik, 4930408O17Rik, 4930432M17Rik, 4930447C04Rik, 4930469K13Rik, 4930503B20Rik, 4930503L19Rik, 4930507D05Rik, 4930513O06Rik, 4930518I15Rik, 4930519G04Rik, 4930519P11Rik, 4930522L14Rik, 4930523C07Rik, 4930524J08Rik, 4930535I16Rik, 4930550C14Rik, 4930553M12Rik, 4930555F03Rik, 4930556J24Rik, 4930558K02Rik, 4930595D18Rik, 4931422A03Rik, 4931429L15Rik,
4932414N04Rik, 4933402D24Rik, 4933406P04Rik, 4933407L21Rik, 4933409G03Rik, 4933424G06Rik, 4933427D14Rik, 4933430I17Rik, 5330417H12Rik, 5730522E02Rik, 6030452D12Rik, 6030498E09Rik, 6430548M08Rik, 6430550D23Rik, 6820408C15Rik, 8030423J24Rik, 9130008F23Rik, 9130230L23Rik, 9230112D13Rik, 9430015G10Rik, 9530068E07Rik, 9630041A04Rik, A030005K14Rik, A130051J06Rik, A130057D12Rik,
A230072I06Rik, A2m, A330017A19Rik, A430033K04Rik, A530016L24Rik, A630001G21Rik, A630010A05Rik, A630095N17Rik, A730018C14Rik, A730049H05Rik, A730061H03Rik, A730071L15Rik, A830005F24Rik, A830031A19Rik, A930002H24Rik, A930003A15Rik, A930004D18Rik, A930009A15Rik, A930033H14Rik, AA474408, AA986860, Aaas, Aacs, Aadacl3, Aadacl4fm2,
Aadacl4fm4, Aadacl4fm5, Aadat, Aagab, Aak1, Aamdc, Aamp, Aar2, Aard, Aars1, Aars2, Aarsd1, Aasdh, Aasdhppt, Aatf, Aatk, AB124611, Abat, Abca1, Abca12, Abca14, Abca15, Abca17, Abca2, Abca3,
Abca4, Abca5, Abca6, Abca7, Abca8a, Abca8b, Abca9, Abcb1b, Abcb4, Abcb5, Abcb6, Abcb7, Abcb8, Abcb9, Abcc1, Abcc10, Abcc2, Abcc3, Abcc4, Abcc5, Abcc9, Abcd1, Abcd2, Abcd3, Abcd4,
Abce1, Abcf1, Abcf2, Abcf3, Abcg1, Abcg2, Abcg3, Abcg4, Abcg5, Abcg8, Abhd10, Abhd11, Abhd12, Abhd12b, Abhd13, Abhd14a, Abhd14b, Abhd15, Abhd16b, Abhd17a, Abhd17b, Abhd17c, Abhd18, Abhd2, Abhd4,
Abhd5, Abhd6, Abhd8, Abi1, Abi2, Abi3, Abi3bp, Abitram, Abl1, Abl2, Ablim1, Ablim2, Ablim3, Abr, Abracl, Abraxas1, Abraxas2, Abt1, Abtb1, Abtb2, Abtb3, Acaa1a, Acaa2, Acaca, Acacb,
Acad10, Acad11, Acad12, Acad8, Acad9, Acadl, Acadm, Acads, Acadsb, Acap1, Acap2, Acap3, Acat1, Acat2, Acbd3, Acbd4, Acbd5, Acbd6, Acbd7, Accs, Accsl, Acd, Ace, Ace2, Acer2,
Acer3, Ache, Acin1, Ackr1, Ackr3, Ackr4, Acly, Acmsd, Acnat1, Aco1, Aco2, Acot1, Acot11, Acot12, Acot13, Acot2, Acot6, Acot7, Acot8, Acot9, Acox1, Acox2, Acox3, Acp1, Acp2,
Acp3, Acp5, Acp6, Acrbp, Acsf2, Acsf3, Acsl1, Acsl3, Acsl4, Acsl6, Acsm1, Acsm2, Acsm4, Acsm5, Acss1, Acss2, Acss3, Acta2, Actb, Actbl2, Acte1, Actg1, Actl11, Actl6a, Actl6b,
Actl9, Actn1, Actn2, Actn3, Actn4, Actr10, Actr1a, Actr1b, Actr2, Actr3, Actr3b, Actr5, Actr6, Actr8, Actrt3, Acvr1, Acvr1b, Acvr1c, Acvr2a, Acvr2b, Acvrl1, Acy1, Acy3, Acyp1, Acyp2,
Adad1, Adam10, Adam11, Adam12, Adam15, Adam17, Adam18, Adam19, Adam2, Adam22, Adam28, Adam32, Adam33, Adam9, Adamts1, Adamts10, Adamts13, Adamts15, Adamts17, Adamts19, Adamts2, Adamts3, Adamts5, Adamts6, Adamts7,
Adamts8, Adamts9, Adamtsl1, Adamtsl2, Adamtsl3, Adamtsl4, Adamtsl5, Adap1, Adap2, Adar, Adarb1, Adat1, Adat2, Adat3, Adck1, Adck2, Adck5, Adcy1, Adcy10, Adcy3, Adcy6, Adcy7, Adcy9, Adcyap1r1, Add1,
Add2, Add3, Adgb, Adgra1, Adgra2, Adgra3, Adgrb1, Adgrb2, Adgrb3, Adgre4, Adgre5, Adgrf1, Adgrf3, Adgrf4, Adgrf5, Adgrg2, Adgrg3, Adgrg5, Adgrg7, Adgrl1, Adgrl2, Adgrl3, Adgrl4, Adgrv1, Adh1,
Adh4, Adh5, Adh6a, Adh6b, Adh7, Adhfe1, Adi1, Adipor1, Adipor2, Adk, Adm, Adm2, Adnp, Adnp2, Ado, Adora3, Adpgk, Adprh, Adprhl1, Adprm, Adprs, Adra1a, Adra1b, Adra1d, Adra2b,
Adrb2, Adrb3, Adrm1, Adsl, Adss1, Adss2, Adtrp, Aebp1, Aebp2, Aen, Afap1, Afap1l2, Afdn, Aff1, Aff2, Aff4, Afg1l, Afg2a, Afg3l1, Afg3l2, Afmid, Afp, Aftph, Aga, Agap1,
Agap2, Agap3, Agbl3, Agbl4, Agbl5, Ager, Agfg1, Agfg2, Aggf1, Agk, Agl, Ago1, Ago2, Ago3, Ago4, Agpat1, Agpat2, Agpat3, Agpat4, Agpat5, Agps, Agr3, Agrn, Agrp, Agtpbp1,
Agtr1a, Agtr1b, Ahctf1, Ahcy, Ahcyl1, Ahcyl2, Ahdc1, Ahi1, Ahnak, Ahnak2, Ahrr, Ahsa1, Ahsa2, Ahsg, AI182371, AI854703, AI987944, Aicda, Aida, Aif1, Aif1l, Aifm1, Aifm2, Aifm3, Aig1,
Aim2, Aimp1, Aimp2, Aip, Aipl1, Aire, Airim, Ajm1, Ajuba, Ak1, Ak3, Ak4, Ak5, Ak6, Ak7, Ak8, Ak9, Akap10, Akap11, Akap12, Akap13, Akap17b, Akap3, Akap7, Akap8,
Akap8l, Akap9, Akip1, Akirin1, Akirin2, Akna, Aknad1, Akr1a1, Akr1b1, Akr1b10, Akr1b7, Akr1b8, Akr1c13, Akr1c14, Akr1c18, Akr1c19, Akr1c20, Akr1c21, Akr1c6, Akr1cl, Akr1e1, Akr7a5, Akt1, Akt1s1, Akt2,
Akt3, Aktip, Alad, Alas1, Alcam, Aldh16a1, Aldh18a1, Aldh1a1, Aldh1a2, Aldh1a3, Aldh1b1, Aldh1l1, Aldh1l2, Aldh2, Aldh3a2, Aldh3b1, Aldh4a1, Aldh5a1, Aldh6a1, Aldh7a1, Aldh8a1, Aldh9a1, Aldoa, Aldoc, Alg1,
Alg10, Alg11, Alg12, Alg13, Alg14, Alg2, Alg3, Alg5, Alg6, Alg8, Alg9, Alkal2, Alkbh1, Alkbh2, Alkbh3, Alkbh4, Alkbh5, Alkbh6, Alkbh7, Alkbh8, Alms1, Alox12b, Alox5, Alox5ap, Alox8,
Aloxe3, Alpk1, Alpk3, Als2, Alx3, Alyref, Alyref2, Amacr, Ambp, Ambra1, Amd1, Amdhd1, Amdhd2, Amer1, Amer2, Amer3, Amfr, Amigo1, Amigo2, Amigo3, Ammecr1, Ammecr1l, Amn, Amn1, Amot,
Amotl1, Amotl2, Ampd1, Ampd2, Ampd3, Amph, Amy1, Amz1, Amz2, Anapc1, Anapc10, Anapc11, Anapc13, Anapc15, Anapc15-ps, Anapc16, Anapc2, Anapc4, Anapc5, Anapc7, Ang, Angel1, Angel2, Angpt1, Angpt2,
Angptl1, Angptl3, Angptl6, Ank, Ank1, Ank2, Ank3, Ankar, Ankdd1b, Ankef1, Ankfn1, Ankfy1, Ankhd1, Ankib1, Ankk1, Ankle1, Ankle2, Ankmy2, Ankra2, Ankrd10, Ankrd11, Ankrd12, Ankrd13a, Ankrd13b, Ankrd13c,
Ankrd13d, Ankrd16, Ankrd17, Ankrd2, Ankrd22, Ankrd24, Ankrd26, Ankrd27, Ankrd28, Ankrd29, Ankrd33b, Ankrd35, Ankrd37, Ankrd39, Ankrd40, Ankrd40cl, Ankrd42, Ankrd44, Ankrd45, Ankrd46, Ankrd48, Ankrd50, Ankrd52, Ankrd53, Ankrd54,
Ankrd55, Ankrd6, Ankrd63, Ankrd66, Ankrd68, Anks1b, Anks3, Anks6, Ankub1, Ankzf1, Anln, Ano1, Ano10, Ano2, Ano3, Ano4, Ano5, Ano6, Ano7, Ano8, Anp32a, Anp32b, Anp32e, Anpep, Antkmt,
Antxr1, Antxr2, Anxa1, Anxa11, Anxa2, Anxa3, Anxa4, Anxa5, Anxa6, Anxa9, Aoc1, Aoc1l1, Aoc1l2, Aoc2, Aox1, Aox3, Aox4, Ap1ar, Ap1b1, Ap1g1, Ap1g2, Ap1m1, Ap1s1, Ap1s2, Ap2a1,
Ap2a2, Ap2b1, Ap2m1, Ap2s1, Ap3b1, Ap3d1, Ap3m1, Ap3m2, Ap3s1, Ap3s2, Ap4e1, Ap4m1, Ap5b1, Ap5m1, Ap5s1, Ap5z1, Apaf1, Apba1, Apba3, Apbb1, Apbb1ip, Apbb2, Apbb3, Apc, Apc2,
Apcdd1, Apeh, Apex1, Apex2, Aph1a, Aph1b, Aph1c, Api5, Aplf, Aplnr, Aplp2, Apmap, Apoa1, Apob, Apobec1, Apobec2, Apobec3, Apobr, Apod, Apoe, Apoh, Apol10b, Apol11a, Apol6, Apol7a,
Apoo, Apool, App, Appbp2, Appl1, Appl2, Aprt, Aptx, Aqp1, Aqp11, Aqp2, Aqp3, Aqp7, Aqp8, Aqp9, Aqr, Ar, Araf, Arap1, Arap2, Arap3, Arb2a, Arc, Arcn1, Areg,
Arel1, Arf1, Arf2, Arf3, Arf4, Arf6, Arfgap1, Arfgap2, Arfgef1, Arfgef2, Arfgef3, Arfip1, Arfip2, Arfrp1, Arg1, Arg2, Arhgap1, Arhgap10, Arhgap11a, Arhgap12, Arhgap15, Arhgap17, Arhgap18, Arhgap19, Arhgap20,
Arhgap21, Arhgap22, Arhgap23, Arhgap24, Arhgap25, Arhgap26, Arhgap27, Arhgap28, Arhgap29, Arhgap30, Arhgap31, Arhgap32, Arhgap33, Arhgap35, Arhgap39, Arhgap4, Arhgap40, Arhgap42, Arhgap44, Arhgap45, Arhgap6, Arhgap9, Arhgdia, Arhgdib, Arhgdig,
Arhgef1, Arhgef10, Arhgef10l, Arhgef11, Arhgef12, Arhgef15, Arhgef16, Arhgef17, Arhgef18, Arhgef19, Arhgef2, Arhgef25, Arhgef26, Arhgef37, Arhgef38, Arhgef39, Arhgef4, Arhgef40, Arhgef5, Arhgef6, Arhgef7, Arhgef9, Arid1a, Arid1b, Arid2,
Arid3a, Arid3b, Arid4a, Arid4b, Arid5a, Arid5b, Arih1, Arih2, Ark2c, Ark2n, Arl1, Arl10, Arl13b, Arl14ep, Arl15, Arl16, Arl2, Arl2bp, Arl3, Arl4a, Arl4c, Arl4d, Arl5a, Arl5b, Arl5c,
Arl6, Arl6ip1, Arl6ip5, Arl6ip6, Arl8a, Arl8b, Armc1, Armc10, Armc2, Armc5, Armc6, Armc7, Armc8, Armc9, Armcx1, Armcx2, Armcx3, Armcx4, Armcx5, Armcx6, Armh1, Armh2, Armh3, Armh4, Arnt,
Arnt2, Arpc1a, Arpc1b, Arpc2, Arpc3, Arpc4, Arpc5, Arpc5l, Arpin, Arpp19, Arpp21, Arrb1, Arrdc1, Arrdc2, Arrdc3, Arrdc4, Arrdc5, Arsa, Arsb, Arsg, Arsi, Arsj, Arsk, Art1, Art3,
Art4, Art5, Arv1, Arx, As3mt, Asah1, Asah2, Asap1, Asap2, Asap3, Asb1, Asb10, Asb13, Asb14, Asb15, Asb18, Asb2, Asb3, Asb4, Asb5, Asb6, Asb7, Asb8, Ascc1, Ascc2,
Ascc3, Ascl4, Ascl5, Asf1a, Asf1b, Ash1l, Ash2l, Asic1, Asic2, Asic3, Asic4, Asic5, Asl, Asns, Asnsd1, Aspa, Asph, Asphd1, Asphd2, Aspm, Aspn, Aspscr1, Asrgl1, Ass1, Aste1,
Astl, Astn1, Asxl1, Asxl2, Asxl3, Asz1, Atad1, Atad2, Atad2b, Atad3a, Atad5, Atat1, Atcay, Ate1, Atf1, Atf2, Atf3, Atf4, Atf5, Atf6, Atf6b, Atf7, Atf7ip, Atg10, Atg101,
Atg12, Atg13, Atg14, Atg16l1, Atg16l2, Atg2a, Atg2b, Atg3, Atg4b, Atg4c, Atg4d, Atg5, Atg7, Atg9a, Atg9b, Atic, Atl1, Atl2, Atl3, Atm, Atmin, Atn1, Atoh7, Atoh8, Atosa,
Atosb, Atox1, Atp10a, Atp10b, Atp10d, Atp11a, Atp11b, Atp11c, Atp12a, Atp13a1, Atp13a2, Atp13a3, Atp13a4, Atp1a1, Atp1a2, Atp1a4, Atp1b1, Atp1b2, Atp1b3, Atp23, Atp2a2, Atp2b1, Atp2b2, Atp2b4, Atp2c1,
Atp4a, Atp5f1a, Atp5f1b, Atp5f1c, Atp5f1d, Atp5f1e, Atp5if1, Atp5mc1, Atp5mc2, Atp5mc3, Atp5me, Atp5mf, Atp5mg, Atp5mj, Atp5mk, Atp5pb, Atp5pd, Atp5pf, Atp5po, Atp6ap1, Atp6ap2, Atp6v0a1, Atp6v0a2, Atp6v0a4, Atp6v0b,
Atp6v0c, Atp6v0d1, Atp6v0d2, Atp6v0e, Atp6v0e2, Atp6v1a, Atp6v1b1, Atp6v1b2, Atp6v1c1, Atp6v1c2, Atp6v1d, Atp6v1f, Atp6v1g1, Atp6v1g2, Atp6v1h, Atp7a, Atp7b, Atp8a1, Atp8a2, Atp8b1, Atp8b2, Atp8b4, Atp8b5, Atp9a, Atp9b,
Atpaf1, Atpaf2, Atpsckmt, Atr, Atraid, Atrip, Atrn, Atrnl1, Atrx, Atxn1, Atxn10, Atxn1l, Atxn2, Atxn2l, Atxn3, Atxn7, Atxn7l1, Atxn7l2, Atxn7l3, Atxn7l3b, AU040320, AU041133, Auh, Aunip, Aup1,
Aurka, Aurkaip1, Aurkb, Auts2, Aven, Avil, Avl9, Avpi1, AW146154, AW551984, AW554918, Axdnd1, Axin1, Axin2, Axl, AY074887, Azi2, Azin1, B230217C12Rik, B230307C23Rik, B2m, B3galnt1, B3galnt2, B3galt1, B3galt5,
B3galt6, B3galt9, B3gat1, B3gat3, B3glct, B3gnt2, B3gnt7, B3gnt8, B3gnt9, B430218F22Rik, B4galnt1, B4galnt3, B4galnt4, B4galt1, B4galt3, B4galt4, B4galt5, B4galt7, B4gat1, B630019K06Rik, B930094E09Rik, B9d1, B9d2, Baalc, Baat,
Babam1, Babam2, Bace1, Bace2, Bach1, Bach2, Bad, Bag1, Bag2, Bag3, Bag4, Bag5, Bag6, Bahcc1, Bahd1, Baiap2, Baiap2l1, Baiap3, Bak1, Bambi, Banf1, Bank1, Banp, Barhl1, Basp1,
Batf2, Bax, Baz1a, Baz1b, Baz2b, BB014433, Bbc3, Bbip1, Bbof1, Bbox1, Bbs1, Bbs10, Bbs12, Bbs4, Bbs5, Bbs7, Bbs9, Bbx, BC016579, BC024139, BC024978, BC025920, BC030500, BC034090, BC049762,
BC051142, BC106179, Bcam, Bcap29, Bcap31, Bcar1, Bcar3, Bcas1, Bcas2, Bcas3, Bcat1, Bcat2, Bccip, Bcdin3d, Bche, Bckdha, Bckdhb, Bckdk, Bcl10, Bcl11a, Bcl11b, Bcl2, Bcl2l1, Bcl2l11, Bcl2l12,
Bcl2l14, Bcl2l15, Bcl2l2, Bcl3, Bcl6, Bcl7a, Bcl7b, Bcl7c, Bcl9, Bcl9l, Bclaf1, Bclaf3, Bcor, Bcorl1, Bcr, Bcs1l, Bdh1, Bdh2, Bdkrb2, Bdnf, Bdp1, Bean1, Becn1, Bend5, Bend6,
Best1, Bet1, Bet1l, Bfar, Bfsp2, Bglap2, Bglap3, Bgn, Bhlha9, Bhlhb9, Bhlhe40, Bhlhe41, Bicc1, Bicd2, Bicdl1, Bicdl2, Bid, Bin1, Bin2, Bin3, Birc2, Birc3, Birc5, Birc6, Bivm,
Blcap, Blm, Blmh, Blnk, Bloc1s1, Bloc1s2, Bloc1s3, Bloc1s4, Bloc1s5, Bloc1s6, Bltp1, Bltp3b, Blvra, Blvrb, Blzf1, Bmal1, Bmal2, Bmerb1, Bmf, Bmi1, Bmp1, Bmp2k, Bmp6, Bmp7, Bmp8a,
Bmp8b, Bmper, Bmpr1a, Bmpr1b, Bmpr2, Bms1, Bmyc, Bnc2, Bnip1, Bnip2, Bnip3, Bnip3l, Bnipl, Boc, Bod1, Bod1l, Bok, Bola1, Bola2, Bola3, Boll, Bop1, Bora, Borcs5, Borcs6,
Borcs7, Bpgm, Bphl, Bpi, Bpifa1, Bpifa2, Bpifb4, Bpifb5, Bpifb9a, Bpifc, Bpnt1, Bpnt2, Bptf, Braf, Brap, Brat1, Brca1, Brca2, Brcc3, Brd1, Brd10, Brd3, Brd4, Brd7, Brd8,
Brd9, Brdt, Brf2, Bri3, Bri3bp, Bricd5, Brinp3, Brip1, Brix1, Brk1, Brme1, Brms1, Brms1l, Brox, Brpf1, Brpf3, Brsk2, Brwd1, Brwd3, Bscl2, Bsdc1, Bsg, Bst1, Bst2, Btaf1,
Btbd1, Btbd10, Btbd16, Btbd17, Btbd18, Btbd19, Btbd2, Btbd3, Btbd6, Btbd7, Btbd8, Btbd9, Btd, Btf3, Btf3l4, Btg1, Btg2, Btg3, Btk, Btla, Btnl2, Btnl9, Btrc, Bub1, Bub1b,
Bub3, Bud13, Bud23, Bud31, Bysl, Bzw1, Bzw2, C130032M10Rik, C130050O18Rik, C130073F10Rik, C1d, C1galt1, C1galt1c1, C1qc, C1ql1, C1ql3, C1ql4, C1qtnf1, C1qtnf2, C1qtnf3, C1qtnf5, C1qtnf6, C1qtnf7, C1qtnf9, C1ra,
C1rb, C1rl, C1s1, C2, C2cd2, C2cd2l, C2cd3, C2cd4a, C2cd4b, C2cd5, C3, C3ar1, C4bp, C5ar2, C7, C730034F03Rik, C8g, C9, Ca1, Ca10, Ca11, Ca12, Ca13, Ca14, Ca15,
Ca3, Ca5a, Ca5b, Ca6, Ca7, Ca8, Ca9, Caap1, Cab39, Cab39l, Cabin1, Cables2, Cabp1, Cabp2, Cabp4, Cabs1, Cabyr, Cacfd1, Cachd1, Cacna1a, Cacna1b, Cacna1c, Cacna1f, Cacna1g, Cacna1h,
Cacna1s, Cacna2d1, Cacna2d2, Cacna2d4, Cacnb1, Cacnb2, Cacnb3, Cacnb4, Cacng2, Cacng3, Cacng5, Cactin, Cacul1, Cacybp, Cad, Cadm1, Cadm2, Cadm3, Cadm4, Cage1, Calb1, Calca, Calcoco1, Calcrl, Cald1,
Calhm2, Calhm3, Calhm4, Calhm5, Calhm6, Calm1, Calm2, Calm3, Calm5, Calml3, Calml4, Calr, Calr3, Calr4, Calu, Camk1, Camk1d, Camk1g, Camk2a, Camk2b, Camk2d, Camk2n1, Camk2n2, Camkk2, Camkmt,
Caml, Camp, Camsap1, Camsap2, Camsap3, Camta1, Camta2, Cand1, Cand2, Cant1, Canx, Cap1, Cap2, Capn1, Capn10, Capn12, Capn13, Capn15, Capn2, Capn3, Capn5, Capn6, Capn7, Capn8, Capns1,
Caprin1, Caprin2, Capstert, Capza1, Capza1b, Capza2, Capza3, Capzb, Card10, Card11, Card14, Card19, Card6, Carf, Carhsp1, Carinh, Carm1, Carmil1, Carmil3, Carnmt1, Cars1, Cars2, Cartpt, Casd1, Cask,
Caskin1, Caskin2, Casp12, Casp2, Casp3, Casp4, Casp6, Casp7, Casp8, Casp8ap2, Casp9, Casq1, Casq2, Casr, Cass4, Cast, Castor2, Cat, Catip, Catsper2, Catsperd, Catspere2, Catsperg1, Cav1, Cav2,
Cavin1, Cavin2, Cavin3, Cavin4, Cbarp, Cbfa2t2, Cbfa2t3, Cbfb, Cbl, Cblb, Cblc, Cblif, Cbll1, Cbln1, Cbln3, Cbr1, Cbr1b, Cbr3, Cbr4, Cbx1, Cbx2, Cbx4, Cbx5, Cbx6, Cbx8,
Cby1, Cby2, Cby3, Cc2d1a, Cc2d1b, Cc2d2a, Ccar1, Ccar2, Ccbe1, Ccdc102a, Ccdc107, Ccdc112, Ccdc116, Ccdc117, Ccdc12, Ccdc120, Ccdc121, Ccdc122, Ccdc124, Ccdc125, Ccdc126, Ccdc127, Ccdc13, Ccdc134, Ccdc136,
Ccdc137, Ccdc14, Ccdc141, Ccdc146, Ccdc148, Ccdc15, Ccdc150, Ccdc157, Ccdc158, Ccdc159, Ccdc162, Ccdc163, Ccdc166, Ccdc167, Ccdc169, Ccdc17, Ccdc170, Ccdc171, Ccdc172, Ccdc174, Ccdc175, Ccdc178, Ccdc179, Ccdc18, Ccdc180,
Ccdc181, Ccdc186, Ccdc187, Ccdc191, Ccdc192, Ccdc196, Ccdc200, Ccdc201, Ccdc24, Ccdc25, Ccdc28a, Ccdc28b, Ccdc30, Ccdc32, Ccdc33, Ccdc34, Ccdc38, Ccdc39, Ccdc40, Ccdc42, Ccdc43, Ccdc47, Ccdc50, Ccdc51, Ccdc57,
Ccdc59, Ccdc6, Ccdc61, Ccdc62, Ccdc63, Ccdc66, Ccdc68, Ccdc69, Ccdc71, Ccdc71l, Ccdc73, Ccdc77, Ccdc78, Ccdc7b, Ccdc8, Ccdc80, Ccdc81, Ccdc82, Ccdc83, Ccdc85a, Ccdc85b, Ccdc85c, Ccdc86, Ccdc87, Ccdc88a,
Ccdc88b, Ccdc88c, Ccdc89, Ccdc9, Ccdc90b, Ccdc91, Ccdc92, Ccdc92b, Ccdc93, Ccdc97, Ccdc9b, Ccer1, Ccin, Cck, Cckar, Ccl1, Ccl11, Ccl2, Ccl20, Ccl22, Ccl24, Ccl25, Ccl26, Ccl27a, Ccl28,
Ccl3, Ccl4, Ccl5, Ccl6, Ccl7, Ccl8, Ccl9, Ccm2, Ccm2l, Ccn1, Ccn2, Ccn3, Ccn4, Ccna1, Ccna2, Ccnb1, Ccnb2, Ccnc, Ccnd2, Ccnd3, Ccndbp1, Ccne1, Ccne2, Ccnf, Ccng1,
Ccng2, Ccnh, Ccni, Ccnj, Ccnjl, Ccnk, Ccnl1, Ccnl2, Ccno, Ccnq, Ccnt1, Ccnt2, Ccny, Ccnyl1, Ccp110, Ccpg1, Ccr1, Ccr2, Ccr5, Ccr7, Ccr8, Ccr9, Ccrl2, Ccs, Ccsap,
Ccser1, Ccser2, Cct2, Cct3, Cct4, Cct5, Cct6b, Cct7, Cct8, Cct8l1, Ccz1, Cd109, Cd151, Cd160, Cd164, Cd19, Cd1d1, Cd2, Cd200, Cd200l1, Cd200r1, Cd200r1l, Cd200r3, Cd200r4, Cd207,
Cd209e, Cd209f, Cd22, Cd226, Cd244a, Cd248, Cd27, Cd274, Cd276, Cd28, Cd2ap, Cd2bp2, Cd300a, Cd300c, Cd300c2, Cd300e, Cd300ld, Cd300ld3, Cd300lf, Cd302, Cd34, Cd37, Cd38, Cd40, Cd44,
Cd46, Cd47, Cd48, Cd52, Cd53, Cd59a, Cd59b, Cd6, Cd63, Cd69, Cd7, Cd72, Cd81, Cd82, Cd83, Cd86, Cd8a, Cd8b1, Cd9, Cd93, Cd96, Cd99l2, Cda, Cdadc1, Cdan1,
Cdc123, Cdc14a, Cdc14b, Cdc16, Cdc20, Cdc20b, Cdc23, Cdc25a, Cdc25b, Cdc25c, Cdc26, Cdc27, Cdc34, Cdc37, Cdc37l1, Cdc40, Cdc42, Cdc42bpa, Cdc42bpb, Cdc42ep1, Cdc42ep2, Cdc42ep3, Cdc42ep4, Cdc42ep5, Cdc42se1,
Cdc42se2, Cdc45, Cdc50a, Cdc50b, Cdc5l, Cdc6, Cdc7, Cdc73, Cdca2, Cdca3, Cdca4, Cdca5, Cdca7, Cdca7l, Cdca8, Cdcp1, Cdcp2, Cdh1, Cdh10, Cdh11, Cdh15, Cdh16, Cdh17, Cdh19, Cdh2,
Cdh22, Cdh23, Cdh24, Cdh26, Cdh4, Cdh5, Cdin1, Cdip1, Cdipt, Cdiptos, Cdk1, Cdk10, Cdk11b, Cdk12, Cdk13, Cdk14, Cdk15, Cdk16, Cdk17, Cdk18, Cdk19, Cdk2, Cdk20, Cdk2ap1, Cdk4,
Cdk5, Cdk5r1, Cdk5r2, Cdk5rap1, Cdk5rap2, Cdk5rap3, Cdk6, Cdk7, Cdk8, Cdk9, Cdkal1, Cdkl1, Cdkl2, Cdkl3, Cdkl5, Cdkn1b, Cdkn1c, Cdkn2a, Cdkn2aip, Cdkn2b, Cdkn2c, Cdkn2d, Cdkn3, Cdnf, Cdon,
Cdpf1, Cdr2, Cdr2l, Cdrt4, Cds1, Cds2, Cdt1, Cdv3, Cdyl, Cdyl2, Ceacam1, Ceacam19, Ceacam2, Ceacam20, Ceacam3, Cebpa, Cebpb, Cebpd, Cebpg, Cebpz, Cebpzos, Cecr2, Cel, Cela1, Cela3b,
Celf1, Celf2, Celf3, Celf6, Celsr2, Celsr3, Cemip, Cemip2, Cenpa, Cenpb, Cenpc1, Cenpe, Cenpf, Cenph, Cenpi, Cenpk, Cenpl, Cenpm, Cenpn, Cenpo, Cenpp, Cenpq, Cenps, Cenpt, Cenpu,
Cenpv, Cenpw, Cenpx, Cep104, Cep112, Cep120, Cep126, Cep128, Cep131, Cep135, Cep152, Cep162, Cep164, Cep170, Cep170b, Cep19, Cep192, Cep20, Cep250, Cep290, Cep295, Cep350, Cep41, Cep44, Cep55,
Cep57, Cep57l1, Cep63, Cep68, Cep70, Cep72, Cep76, Cep78, Cep83, Cep85, Cep85l, Cep89, Cep95, Cep97, Cept1, Cer1, Cercam, Cerk, Cerkl, Cers1, Cers2, Cers4, Cers6, Ces1d, Ces1e,
Ces1f, Ces2a, Ces2c, Ces2e, Ces2f, Ces2g, Ces2h, Ces3b, Ces5a, Cetn2, Cetn3, Cetn4, Cfap100, Cfap119, Cfap126, Cfap157, Cfap161, Cfap184, Cfap20, Cfap20dc, Cfap210, Cfap221, Cfap251, Cfap263, Cfap298,
Cfap300, Cfap410, Cfap44, Cfap45, Cfap46, Cfap52, Cfap53, Cfap54, Cfap57, Cfap58, Cfap61, Cfap65, Cfap69, Cfap74, Cfap77, Cfap97, Cfap97d1, Cfdp1, Cfh, Cfl1, Cfl2, Cflar, Cfp, Cga, Cgas,
Cggbp1, Cgnl1, Cgref1, Cgrrf1, Ch25h, Chac1, Chac2, Chad, Chadl, Chaf1a, Chaf1b, Champ1, Chchd1, Chchd2, Chchd2l2, Chchd3, Chchd4, Chchd5, Chchd6, Chchd7, Chd1, Chd1l, Chd2, Chd3, Chd4,
Chd5, Chd6, Chd7, Chd8, Chd9, Chdh, Chek1, Chek2, Cherp, Chfr, Chi3l1, Chia1, Chic2, Chid1, Chil3, Chil4, Chil5, Chka, Chkb, Chl1, Chm, Chmp1a, Chmp1b2, Chmp2a, Chmp2b,
Chmp3, Chmp4b, Chmp5, Chmp6, Chmp7, Chn1, Chn2, Chodl, Chordc1, Chp1, Chp2, Chpf, Chpf2, Chpt1, Chrdl2, Chrm1, Chrm3, Chrm4, Chrm5, Chrna1, Chrna3, Chrna4, Chrna5, Chrna6, Chrna7,
Chrna9, Chrnb1, Chrnb2, Chrng, Chst1, Chst10, Chst11, Chst12, Chst13, Chst15, Chst2, Chst3, Chst7, Chst8, Chst9, Chsy1, Chtf18, Chtf8, Chtop, Chuk, Churc1, Ciao1, Ciao2a, Ciao2b, Ciao3,
Ciapin1, Ciart, Cib1, Cib3, Cib4, Cibar1, Cibar2, Cic, Cideb, Cilk1, Cilp2, Cimap1b, Cimap1c, Cimap2, Cimap3, Cimip2a, Cimip2b, Cimip2c, Cimip3, Cimip5, Cinp, Cip2a, Cipc, Cirbp, Ciroz,
Cirsr, Cisd1, Cisd2, Cisd3, Cish, Cit, Cited1, Cited2, Cited4, Ciz1, Ckap2l, Ckap5, Ckb, Cklf, Ckmt1, Cks1b, Cks2, Clasp1, Clasrp, Clba1, Clca1, Clca2, Clca3a1, Clca3a2, Clca3b,
Clca4b, Clcc1, Clcn1, Clcn2, Clcn3, Clcn4, Clcn5, Clcn6, Clcn7, Clcnka, Cldn1, Cldn12, Cldn13, Cldn14, Cldn15, Cldn18, Cldn2, Cldn22, Cldn3, Cldn34b3, Cldn34c1, Cldn8, Cldnd1, Clec10a, Clec12a,
Clec14a, Clec16a, Clec18a, Clec1a, Clec2d, Clec2l, Clec2m, Clec3b, Clec4a1, Clec4a2, Clec4g, Clgn, Clhc1, Clic4, Clic6, Clint1, Clip1, Clip2, Clip3, Clk1, Clk2, Clk4, Clmp, Cln3, Cln5,
Cln6, Cln8, Clnk, Clns1a, Clp1, Clpb, Clpp, Clptm1, Clptm1l, Clpx, Clrn3, Clspn, Clstn1, Clstn3, Clta, Cltb, Cltc, Cltrn, Clu, Cluh, Clvs1, Clxn, Clybl, Cma1, Cmah,
Cmas, Cmc2, Cmc4, Cmip, Cmklr1, Cmklr2, Cmpk1, Cmss1, Cmtm1, Cmtm2a, Cmtm2b, Cmtm3, Cmtm6, Cmtm7, Cmtm8, Cmtr1, Cmtr2, Cmya5, CN725425, Cnbd2, Cnbp, Cndp1, Cndp2, Cnep1r1, Cnfn,
Cnga1, Cnga4, Cngb1, Cnih1, Cnih3, Cnih4, Cnksr1, Cnksr2, Cnksr3, Cnmd, Cnn1, Cnn3, Cnnm1, Cnnm2, Cnnm3, Cnnm4, Cnot1, Cnot10, Cnot11, Cnot12, Cnot2, Cnot3, Cnot4, Cnot6, Cnot6l,
Cnot7, Cnot8, Cnot9, Cnp, Cnppd1, Cnpy2, Cnpy3, Cnpy4, Cnr2, Cnrip1, Cnst, Cntd1, Cntf, Cntfr, Cntln, Cntn4, Cntn5, Cntnap1, Cntnap2, Cntnap3, Cntnap4, Cntnap5b, Cntrl, Cntrob, Coa3,
Coa4, Coa5, Coa6, Coa7, Coa8, Coasy, Cobl, Cobll1, Cog1, Cog2, Cog3, Cog4, Cog5, Cog6, Cog7, Cog8, Coil, Col11a1, Col11a2, Col12a1, Col13a1, Col14a1, Col15a1, Col16a1, Col18a1,
Col19a1, Col1a1, Col1a2, Col23a1, Col24a1, Col25a1, Col26a1, Col27a1, Col28a1, Col2a1, Col3a1, Col4a1, Col4a2, Col4a5, Col5a1, Col5a2, Col6a1, Col6a2, Col6a3, Col6a4, Col6a5, Col6a6, Col7a1, Col8a2, Col9a1,
Col9a3, Colec11, Colec12, Colgalt1, Colgalt2, Colq, Commd1, Commd10, Commd1b, Commd2, Commd3, Commd4, Commd5, Commd6, Commd7, Commd8, Commd9, Comtd1, Cop1, Copa, Copb1, Copb2, Cope, Copg1, Copg2,
Coprs, Cops2, Cops3, Cops4, Cops5, Cops6, Cops7a, Cops7b, Cops8, Cops9, Copz1, Coq10b, Coq2, Coq3, Coq4, Coq5, Coq6, Coq8a, Coq8b, Coq9, Corin, Coro1a, Coro1c, Coro2a, Coro2b,
Coro6, Coro7, Cort, Cotl1, Cox10, Cox11, Cox14, Cox15, Cox16, Cox17, Cox18, Cox19, Cox20, Cox4i1, Cox5a, Cox5b, Cox5b-ps, Cox6a1, Cox6b1, Cox6b2, Cox6c, Cox7a1, Cox7a2, Cox7a2l, Cox7b,
Cox7b2, Cox7c, Cox8a, Cox8c, Coxfa4, Coxfa4l3, Cp, Cpa1, Cpa3, Cpa6, Cpap, Cpb1, Cpd, Cpe, Cpeb1, Cpeb2, Cpeb3, Cpeb4, Cped1, Cplane1, Cplane2, Cplx3, Cpm, Cpne1, Cpne2,
Cpne3, Cpne5, Cpne6, Cpne7, Cpne8, Cpne9, Cpox, Cpped1, Cpq, Cps1, Cpsf1, Cpsf2, Cpsf3, Cpsf4, Cpsf4l, Cpsf6, Cpsf7, Cpt1a, Cpt1c, Cpt2, Cptp, Cpvl, Cpxm1, Cpxm2, Cr1l,
Cr2, Crabp1, Crabp2, Cracd, Cracr2a, Cracr2b, Cradd, Cramp1, Crat, Crb1, Crb2, Crb3, Crbn, Crcp, Creb1, Creb3, Creb3l1, Creb3l2, Creb3l3, Creb5, Crebl2, Crebrf, Crebzf, Creg1, Creld1,
Creld2, Crem, Crh, Crim1, Crip1, Cripto, Crisp1, Crisp2, Crisp3, Crispld2, Crk, Crkl, Crlf1, Crlf2, Crlf3, Crls1, Crmp1, Crnkl1, Crnn, Crocc, Crot, Crtac1, Crtc1, Crtc2, Crtc3,
Crx, Crxos, Cry1, Cry2, Cryba2, Cryba4, Crybb2, Crybb3, Crybg1, Crybg2, Crybg3, Crygd, Crygn, Cryl1, Crym, Cryz, Cryzl1, Cryzl2, Cs, Csdc2, Csde1, Cse1l, Csf1, Csf2, Csf2ra,
Csf2rb, Csf2rb2, Csgalnact1, Csgalnact2, Csk, Csmd1, Csmd2, Csmd3, Csnk1a1, Csnk1d, Csnk1e, Csnk1g1, Csnk1g2, Csnk1g3, Csnk2a1, Csnk2a2, Cspg4, Cspg4b, Cspg5, Cspp1, Csrnp1, Csrnp2, Csrnp3, Csrp1, Csrp2,
Csrp3, Cst11, Cst3, Cst7, Cst9, Csta3, Cstad, Cstb, Cstdc2, Cstdc4, Cstf1, Cstf2, Cstf2t, Cstf3, Cstl1, Ctbp1, Ctbp2, Ctbs, Ctc1, Ctcf, Ctcfl, Ctdp1, Ctdsp1, Ctdsp2, Ctdspl,
Ctdspl2, Cth, Cthrc1, Ctif, Ctla2a, Ctla2b, Ctla4, Ctnna1, Ctnna2, Ctnna3, Ctnnal1, Ctnnb1, Ctnnbl1, Ctnnd1, Ctps1, Ctps2, Ctr9, Ctsa, Ctsb, Ctsc, Ctsd, Ctse, Ctsf, Ctsg, Ctsh,
Ctsk, Ctsl, Ctso, Ctsr, Ctss, Ctsz, Cttn, Cttnbp2, Cttnbp2nl, Ctu1, Ctu2, Ctxn1, Ctxn2, Ctxn3, Cubn, Cuedc2, Cul1, Cul2, Cul3, Cul4a, Cul4b, Cul5, Cul7, Cul9, Cuta,
Cutal, Cutc, Cux1, Cux2, Cuzd1, Cwc15, Cwc22, Cwc25, Cwc27, Cwf19l1, Cwf19l2, Cwh43, Cx3cl1, Cx3cr1, Cxcl10, Cxcl12, Cxcl14, Cxcl16, Cxcl17, Cxcl2, Cxcl5, Cxcr4, Cxcr6, Cxxc1, Cxxc4,
Cxxc5, Cyb561, Cyb561a3, Cyb561d1, Cyb561d2, Cyb5a, Cyb5b, Cyb5d1, Cyb5d2, Cyb5r1, Cyb5r2, Cyb5r3, Cyb5r4, Cyb5rl, Cyba, Cybc1, Cyc1, Cycs, Cyct, Cyfip1, Cyfip2, Cygb, Cyhr1, Cyld, Cyp11a1,
Cyp17a1, Cyp1a1, Cyp1a2, Cyp1b1, Cyp20a1, Cyp21a1, Cyp27a1, Cyp2ab1, Cyp2b10, Cyp2c39, Cyp2c55, Cyp2d10, Cyp2d22, Cyp2d26, Cyp2d40, Cyp2f2, Cyp2j12, Cyp2j6, Cyp2j7, Cyp2j9, Cyp2r1, Cyp2s1, Cyp2t4, Cyp2u1, Cyp39a1,
Cyp3a11, Cyp3a57, Cyp46a1, Cyp4a32, Cyp4b1, Cyp4f13, Cyp4f14, Cyp4f16, Cyp4f17, Cyp4f40, Cyp4v3, Cyp4x1, Cyp51, Cyp7b1, Cypt14-ps, Cyren, Cyria, Cyrib, Cys1, Cysrt1, Cystm1, Cyth1, Cyth2, Cyth3, Cytip,
Czib, D130043K22Rik, D130052B06Rik, D16Ertd472e, D17H6S53E, D2hgdh, D330020A13Rik, D3Ertd751e, D430019H16Rik, D430041D05Rik, D5Ertd579e, D630036H23Rik, D630039A03Rik, D630044L22Rik, D630045J12Rik, D7Ertd443e, D8Ertd738e, D930020B18Rik, D930048N14Rik, Daam1, Daam2, Dab1, Dab2, Dab2ip, Dach1,
Dach2, Dact1, Dact3, Dad1, Dag1, Dagla, Daglb, Dalrd3, Dand5, Dao, Dap, Dap3, Dapk1, Dapk2, Dapk3, Dapp1, Dars1, Dars2, Dazap1, Dazap2, Dazl, Dbf4, Dbh, Dbi, Dbil5,
Dbn1, Dbnl, Dbp, Dbr1, Dbt, Dcaf1, Dcaf10, Dcaf11, Dcaf12, Dcaf13, Dcaf15, Dcaf17, Dcaf4, Dcaf5, Dcaf6, Dcaf7, Dcaf8, Dcakd, Dcbld1, Dcbld2, Dcc, Dcdc2a, Dchs1, Dchs2, Dck,
Dclk1, Dclk2, Dclre1a, Dclre1c, Dcn, Dcp1a, Dcp1b, Dcph1, Dcps, Dcst1, Dctd, Dctn1, Dctn2, Dctn3, Dctn4, Dctn5, Dctn6, Dctpp1, Dcun1d1, Dcun1d3, Dcun1d4, Dcun1d5, Dcxr, Dda1, Ddah1,
Ddah2, Ddb1, Ddb2, Ddc, Ddhd1, Ddhd2, Ddi2, Ddias, Ddit3, Ddit4, Ddit4l, Ddn, Ddo, Ddost, Ddr1, Ddr2, Ddrgk1, Ddt, Ddx1, Ddx10, Ddx11, Ddx17, Ddx18, Ddx19a, Ddx19b,
Ddx20, Ddx21, Ddx23, Ddx24, Ddx25, Ddx27, Ddx31, Ddx39a, Ddx3x, Ddx41, Ddx42, Ddx43, Ddx46, Ddx47, Ddx49, Ddx50, Ddx51, Ddx52, Ddx54, Ddx55, Ddx56, Ddx59, Ddx6, Ddx60, Deaf1,
Decr1, Decr2, Dedd, Dedd2, Def8, Defb12, Defb15, Defb19, Defb20, Defb30, Defb33, Defb36, Defb37, Defb38, Defb39, Defb43, Defb45, Defb46, Defb47, Defb5, Defb6, Degs1, Degs2, Dek, Dele1,
Dennd10, Dennd11, Dennd1a, Dennd1b, Dennd1c, Dennd2b, Dennd2c, Dennd2d, Dennd3, Dennd4a, Dennd4b, Dennd4c, Dennd5a, Dennd5b, Dennd6a, Dennd6b, Denr, Depdc1a, Depdc1b, Depdc5, Depdc7, Depp1, Deptor, Dera, Derl1,
Derl2, Derl3, Derpc, Des, Desi1, Desi2, Det1, Deup1, Dexi, Dffb, Dgat1, Dgat2, Dgcr6, Dgcr8, Dgka, Dgkd, Dgke, Dgkg, Dgkh, Dgki, Dgkq, Dgkz, Dglucy, Dguok, Dhcr24,
Dhcr7, Dhdds, Dhdh, Dhfr, Dhodh, Dhps, Dhrs1, Dhrs11, Dhrs13, Dhrs3, Dhrs7, Dhrs7b, Dhrs9, Dhtkd1, Dhx15, Dhx16, Dhx29, Dhx30, Dhx32, Dhx33, Dhx34, Dhx35, Dhx36, Dhx37, Dhx38,
Dhx40, Dhx57, Dhx8, Dhx9, Diablo, Diaph1, Diaph2, Diaph3, Dicer1, Dido1, Dimt1, Dio2, Dip2a, Dip2b, Dip2c, Dipk1a, Dipk1b, Dipk1c, Dipk2a, Dipk2b, Diras2, Dis3, Dis3l, Dis3l2, Disc1,
Disp1, Disp2, Dixdc1, Dkc1, Dkk1, Dlat, Dlc1, Dld, Dlec1, Dleu7, Dlg1, Dlg2, Dlg3, Dlg4, Dlg5, Dlgap1, Dlgap2, Dlgap3, Dlgap4, Dlgap5, Dll1, Dll3, Dlst, Dlx1, Dlx2,
Dlx4, Dlx5, Dlx6, Dmac1, Dmac2, Dmac2l, Dmap1, Dmbx1, Dmd, Dmkn, Dmp1, Dmpk, Dmrt1, Dmrt2, Dmrt3, Dmrta2, Dmrtb1, Dmtf1, Dmtn, Dmwd, Dmxl1, Dmxl2, Dna2, Dnaaf1, Dnaaf10,
Dnaaf11, Dnaaf19, Dnaaf2, Dnaaf4, Dnaaf5, Dnah1, Dnah10, Dnah11, Dnah12, Dnah14, Dnah17, Dnah2, Dnah6, Dnah7b, Dnah7c, Dnah9, Dnai1, Dnai2, Dnai3, Dnai4, Dnai7, Dnaja1, Dnaja2, Dnaja3, Dnaja4,
Dnajb1, Dnajb11, Dnajb12, Dnajb13, Dnajb14, Dnajb2, Dnajb4, Dnajb5, Dnajb6, Dnajb9, Dnajc1, Dnajc10, Dnajc11, Dnajc13, Dnajc14, Dnajc15, Dnajc16, Dnajc17, Dnajc18, Dnajc19, Dnajc2, Dnajc21, Dnajc22, Dnajc24, Dnajc27,
Dnajc28, Dnajc3, Dnajc30, Dnajc4, Dnajc5, Dnajc5b, Dnajc6, Dnajc7, Dnajc8, Dnajc9, Dnal1, Dnal4, Dnase1, Dnase1l1, Dnase1l2, Dnase1l3, Dnase2a, Dnase2b, Dnd1, Dnhd1, Dnlz, Dnm1, Dnm2, Dnm3, Dnmt1,
Dnmt3a, Dnmt3b, Dnmt3l, Dnpep, Dnph1, Dnttip1, Dnttip2, Doc2a, Doc2b, Dock1, Dock10, Dock11, Dock2, Dock3, Dock4, Dock5, Dock6, Dock7, Dock8, Dock9, Dohh, Dok2, Dok3, Dok4, Dok5,
Dok6, Dok7, Dolk, Dolpp1, Donson, Dop1a, Dop1b, Dot1l, Dpagt1, Dpcd, Dpep1, Dpep2, Dpep3, Dpf1, Dpf2, Dpf3, Dph1, Dph2, Dph3, Dph5, Dph6, Dph7, Dpm1, Dpm2, Dpm3,
Dpp3, Dpp4, Dpp7, Dpp8, Dpp9, Dpt, Dpy19l1, Dpy19l2, Dpy19l3, Dpy19l4, Dpy30, Dpyd, Dpysl2, Dpysl3, Dpysl4, Dpysl5, Dqx1, Dr1, Dram1, Dram2, Drap1, Drc1, Drc10, Drc11, Drc11l,
Drc2, Drc3, Drc4, Drc7, Drc8, Drg1, Drg2, Drgx, Drosha, Dsc1, Dsc2, Dscaml1, Dscc1, Dse, Dsel, Dsg1c, Dsg2, Dsg3, Dsn1, Dsp, Dst, Dstn, Dstyk, Dtd1, Dtd2,
Dtl, Dtna, Dtnb, Dtwd1, Dtwd2, Dtx1, Dtx2, Dtx3, Dtx3l, Dtx4, Dtymk, Duox1, Duox2, Duoxa1, Dus1l, Dus2, Dus3l, Dus4l, Dusp1, Dusp10, Dusp11, Dusp12, Dusp13, Dusp14, Dusp16,
Dusp18, Dusp19, Dusp2, Dusp23, Dusp26, Dusp28, Dusp3, Dusp4, Dusp5, Dusp6, Dusp7, Dut, Dux, Duxf4, Dvl2, Dvl3, Dym, Dync1h1, Dync1i1, Dync1i2, Dync1li1, Dync1li2, Dync2h1, Dync2i1, Dync2li1
